intestinal cell
Caenorhabditis elegans, Alliance of Genome Resources curated wild-type expression

any of 20 large epithelial cells which form a tube and are mostly situated as bilaterally symmetric pairs around the tubular lumen. Each of these cell pairs forms an intestinal ring ( II-IX int rings). The most anterior intestinal ring (int ring I), however, is made of four cells. Intestinal cells contain large nuclei with large nucleoli and numerous autofluorescent granules in their cytoplasm.

Identifier: WBbt:0005792
Parent terms: is a Cell; part of intestine
Child terms with annotated genes: int9R embryonic (9); int8R embryonic (8); int7R embryonic (6); int6R embryonic (7); int4D embryonic (7); int9L embryonic (9); int8L embryonic (8); int7L embryonic (6); int6L embryonic (7); int4V embryonic (7); int5R embryonic (7); int2D (7); int3D embryonic (7); int1VR (14); int1DR (14); int5L embryonic (7); int2V (7); int3V embryonic (7); int1VL (14); int1DL (14); int8L post-embryonic (1); int8R post-embryonic (1); int9L post-embryonic (2); int9R post-embryonic (2)

Genes expressed here (204):
- abcf-3: (Nematoda Life Stage, in situ reporter) PMID:25101958
- acd-3: (Nematoda Life Stage, in situ reporter) PMID:35666106
- acd-5: (Nematoda Life Stage, in situ reporter) PMID:35666106
- acox-1.1: (Nematoda Life Stage, in situ reporter) PMID:29863473; (Nematoda Life Stage, in situ reporter) PMID:34862187
- acox-3: (Nematoda Life Stage, in situ reporter) PMID:29863473
- acs-7: (Nematoda Life Stage, in situ reporter) PMID:29863473
- aip-1: (Nematoda Life Stage, in situ reporter) PMID:11525245
- alkb-8: (Nematoda Life Stage, in situ reporter) PMID:30338756
- amph-1: (newly molted young adult hermaphrodite Ce, in situ reporter) PMID:26506308
- anc-1: (newly molted young adult hermaphrodite Ce, in situ reporter) PMID:26506308
- anoh-1 (Anoctamin): (Nematoda Life Stage, in situ reporter) PMID:26061275
- apa-2: (Nematoda Life Stage, immunohistochemistry) PMID:23510716
- asp-1: (Nematoda Life Stage, in situ reporter) PMID:10854422
- C38D9.2: (Nematoda Life Stage, in situ reporter) PMID:20430011
- cat-4: (Nematoda Life Stage, in situ reporter) PMID:25808955
- catp-5: (Nematoda Life Stage, in situ reporter) PMID:29547664
- ccm-3: (Nematoda Life Stage, in situ reporter) PMID:25743393
- cdr-1: (Nematoda Life Stage, in situ reporter) PMID:12189149
- ced-1: (Nematoda Life Stage, in situ reporter) PMID:11163239
- ced-10: (Nematoda Life Stage, in situ reporter) PMID:22807685
- ced-12: (Nematoda Life Stage, in situ reporter) PMID:22807685
- ced-5: (adult Ce, in situ reporter) PMID:30451835
- chhy-1: (Nematoda Life Stage, in situ reporter) PMID:20576486
- cisd-1 (CDGSH iron-sulfur domain-containing protein 2 homologue;Iron-binding zinc finger CDGSH type domain-containing protein): (larva Ce, expression assay) PMID:29666474; (newly molted young adult hermaphrodite Ce, expression assay) PMID:29666474
- clec-266: (Nematoda Life Stage, in situ reporter) PMID:20430011
- clp-2: (all stages Ce, in situ reporter) PMID:31204564
- cpr-1: (Nematoda Life Stage, RNA in situ)
- crb-1: (Nematoda Life Stage, immunohistochemistry) PMID:11161560
- crb-3: (embryo Ce, in situ reporter) PMID:25661870; (larva Ce, in situ reporter) PMID:25661870
- crn-6: (Nematoda Life Stage, in situ reporter) PMID:19809494
- crt-1: (Nematoda Life Stage, immunohistochemistry) PMID:11553721
- cup-5: (Nematoda Life Stage, in situ reporter) PMID:20540742
- cwn-1: (Nematoda Life Stage, in situ reporter) PMID:23879250
- cyc-2.1: (Nematoda Life Stage, in situ reporter) PMID:23804750
- cyp-37A1: (Nematoda Life Stage, in situ reporter) PMID:28760992
- cyp-37B1: (Nematoda Life Stage, in situ reporter) PMID:22348077
- daao-1: (Nematoda Life Stage, in situ reporter) PMID:22393259
- dach-1: (larva Ce, in situ reporter) PMID:33470040; (adult Ce, in situ reporter) PMID:33470040
- daf-19: (Nematoda Life Stage, in situ reporter) PMID:23505381; (Nematoda Life Stage, in situ reporter) PMID:10882127
- ddo-1: (Nematoda Life Stage, in situ reporter) PMID:22393259
- ddo-2: (Nematoda Life Stage, in situ reporter) PMID:22393259
- del-5: (Nematoda Life Stage, in situ reporter) PMID:35666106
- dhs-3: (Nematoda Life Stage, in situ reporter) PMID:26196144
- drp-1: (Nematoda Life Stage, in situ reporter) PMID:10619028
- dyb-1: (Nematoda Life Stage, in situ reporter) PMID:11243807
- dyc-1 (Dystrophin-like protein 1): (Nematoda Life Stage, in situ reporter) PMID:10996789
- eat-3: (Nematoda Life Stage, in situ reporter) PMID:18454199
- edc-3: (adult Ce, in situ reporter) PMID:30282029
- efn-4: (Nematoda Life Stage, in situ reporter) PMID:27035721
- egl-13: (Nematoda Life Stage, in situ reporter) PMID:9834196
- egl-2 (Potassium voltage-gated channel protein eag): (Nematoda Life Stage, in situ reporter) PMID:10559392
- egl-27: (L4 larva Ce, in situ reporter) PMID:25569233
- elt-4: (L1 larva Ce, in situ reporter) PMID:22901814; (L2 larva Ce, in situ reporter) PMID:22901814; 1 more
- endu-2: (Nematoda Life Stage, in situ reporter) PMID:33627668
- erm-1: (Nematoda Life Stage, in situ reporter) PMID:15177034
- exp-2: (Nematoda Life Stage, in situ reporter) PMID:10617464
- F38B6.4: (Nematoda Life Stage, in situ reporter) PMID:11997343
- F47B8.3: (Nematoda Life Stage, in situ reporter) PMID:11997343
- F54C9.7 (uncharacterized protein): (Nematoda Life Stage, in situ reporter) PMID:11997343
- fat-7: (Nematoda Life Stage, in situ reporter) PMID:21390037
- fdgt-1: (Nematoda Life Stage, in situ reporter) PMID:23826391
- fkh-9: (Nematoda Life Stage, expression assay) PMID:30287474
- fmo-2: (Nematoda Life Stage, in situ reporter) PMID:20430011
- frm-2: (Nematoda Life Stage, in situ reporter) PMID:30683663
- fust-1: (Nematoda Life Stage, in situ reporter) PMID:34740247; (Nematoda Life Stage, expression assay) PMID:34740247
- fut-2 (Galactoside 2-alpha-L-fucosyltransferase): (Nematoda Life Stage, in situ reporter) PMID:12163507
- fzr-1: (larva Ce, in situ reporter) PMID:25562820
- gcn-1: (Nematoda Life Stage, in situ reporter) PMID:25101958
- gei-8: (Nematoda Life Stage, in situ reporter) PMID:23484030
- gex-3: (Nematoda Life Stage, in situ reporter) PMID:23510716
- gld-2: (Nematoda Life Stage, in situ reporter) PMID:11997343
- gop-1 (Protein CLEC16A homolog): (Nematoda Life Stage, in situ reporter) PMID:28424218
- ham-1: (L4 larva Ce, in situ reporter) PMID:22901814
- hlh-11: (Nematoda Life Stage, in situ reporter) PMID:33078707; (Nematoda Life Stage, in situ reporter) PMID:33235199
- hlh-25: (dauer larva Ce, in situ reporter) PMID:26438299; (adult Ce, in situ reporter) PMID:26438299; 1 more
- hmit-1.1: (Nematoda Life Stage, in situ reporter) PMID:21679696
- hmp-1: (Nematoda Life Stage, immunohistochemistry) PMID:9531567
- hmt-1: (Nematoda Life Stage, in situ reporter) PMID:30104978
- hrg-3 (Heme Responsive Gene): (Nematoda Life Stage, in situ reporter) PMID:21620137
- hrpk-1 (Heterogeneous nuclear ribonucleoprotein K homolog): (all stages Ce, expression assay) PMID:31584932
- hrpu-2: (Nematoda Life Stage, in situ reporter) PMID:29217678
- hsf-1: (Nematoda Life Stage, expression assay) PMID:33392968
- hsp-16.20: (larva Ce, in situ reporter) PMID:33238119
- hsp-90: (Nematoda Life Stage, in situ reporter) PMID:21980476
- icd-1: (Nematoda Life Stage, in situ reporter) PMID:25126725
- icd-2: (Nematoda Life Stage, in situ reporter) PMID:25126725
- ifa-4: (dauer larva Ce, expression assay) PMID:29945901
- ifc-2: (Nematoda Life Stage, immunohistochemistry) PMID:12204276
- ilys-3: (Nematoda Life Stage, in situ reporter) PMID:22348077
- K08C7.4: (Nematoda Life Stage, in situ reporter) PMID:33978570
- kat-1: (Nematoda Life Stage, RNA in situ) PMID:10491098; (Nematoda Life Stage, immunohistochemistry) PMID:10491098
- kqt-2: (Nematoda Life Stage, in situ reporter) PMID:30775442
- let-60: (L3 larva Ce, expression assay) PMID:37692087; (Nematoda Life Stage, in situ reporter) PMID:9533963
- let-7 (ncRNA): (Nematoda Life Stage, in situ reporter) PMID:12871707
- lev-11 (Levamisole resistant protein 11;Tropomyosin;Tropomyosin isoforms a/b/d/f;Tropomyosin isoforms c/e): (Nematoda Life Stage, in situ reporter) PMID:11676537
- lid-1: (Nematoda Life Stage, in situ reporter) PMID:25202121
- lin-12: (Nematoda Life Stage, immunohistochemistry) PMID:10903169
- lin-3: (Nematoda Life Stage, in situ reporter) PMID:21673654
- lin-7: (Nematoda Life Stage, in situ reporter) PMID:8612272
- lir-1 (BED-type domain-containing protein;LIn-26 Related): (Nematoda Life Stage, in situ reporter) PMID:10224256
- lmp-1: (Nematoda Life Stage, immunohistochemistry) PMID:10862717
- lon-1: (Nematoda Life Stage, in situ reporter) PMID:11867534
- lys-1: (Nematoda Life Stage, in situ reporter) PMID:12176330
- madd-2: (Nematoda Life Stage, in situ reporter) PMID:27035721
- maph-1.1: (Nematoda Life Stage, expression assay) PMID:27506200
- mes-6: (Nematoda Life Stage, immunohistochemistry) PMID:9609830
- mml-1: (Nematoda Life Stage, in situ reporter) PMID:27001890
- mob-4: (adult Ce, in situ reporter) PMID:34428327
- mom-2: (Nematoda Life Stage, in situ reporter) PMID:23879250
- mrp-1: (Nematoda Life Stage, expression assay) PMID:35513700
- mtl-2: (Nematoda Life Stage, in situ reporter)
- mtm-6: (Nematoda Life Stage, in situ reporter) PMID:12788949
- mul-1: (Nematoda Life Stage, in situ reporter) PMID:32127446
- nac-2: (Nematoda Life Stage, in situ reporter) PMID:14678010
- nfm-1: (Nematoda Life Stage, in situ reporter) PMID:27913619
- ngat-1: (fully-elongated embryo Ce, in situ reporter) PMID:28817611; (elongating embryo Ce, in situ reporter) PMID:28817611
- nhr-14: (Nematoda Life Stage, in situ reporter) PMID:31532389
- nhr-49: (larva Ce, in situ reporter) PMID:25474470; (adult Ce, in situ reporter) PMID:25474470; 1 more
- nhr-57: (Nematoda Life Stage, in situ reporter) PMID:31126994
- nhr-69: (Nematoda Life Stage, in situ reporter) PMID:22359515
- nhr-8: (Nematoda Life Stage, in situ reporter) PMID:11516648
- nlp-40: (Nematoda Life Stage, in situ reporter) PMID:23583549
- noca-1: (embryo Ce, in situ reporter) PMID:30080857
- nog-1: (Nematoda Life Stage, in situ reporter) PMID:24552710
- nsf-1: (Nematoda Life Stage, in situ reporter) PMID:26291158
- nuc-1: (adult Ce, in situ reporter) PMID:19809494; (3-fold embryo Ce, in situ reporter) PMID:19809494; 1 more
- nucb-1: (Nematoda Life Stage, in situ reporter) PMID:18629017
- pals-17: (Nematoda Life Stage, in situ reporter) PMID:37463170
- pals-20: (Nematoda Life Stage, in situ reporter) PMID:37463170
- pan-1: (Nematoda Life Stage, immunohistochemistry) PMID:22342905
- pef-1: (Nematoda Life Stage, in situ reporter) PMID:11312268
- pfas-1: (Nematoda Life Stage, in situ reporter) PMID:11997343
- pfd-6: (all stages Ce, in situ reporter) PMID:30478249
- pges-2: (Nematoda Life Stage, in situ reporter) PMID:19896965
- pgp-1: (Nematoda Life Stage, immunohistochemistry) PMID:7743993; (Nematoda Life Stage, in situ reporter) PMID:7743993; 1 more
- pgp-3: (Nematoda Life Stage, immunohistochemistry) PMID:7743993; (Nematoda Life Stage, in situ reporter) PMID:7743993
- pha-4: (Nematoda Life Stage, in situ reporter) PMID:31525188; (Nematoda Life Stage, in situ reporter) PMID:29567958
- pinn-4: (Nematoda Life Stage, in situ reporter) PMID:21611156
- pkc-2 (Protein kinase C;Protein kinase C-like 2): (Nematoda Life Stage, northern) PMID:9045693
- pkc-3: (Nematoda Life Stage, immunohistochemistry) PMID:9422779; (comma embryo Ce, expression assay) PMID:32005655
- plin-1: (larva Ce, in situ reporter) PMID:26357594; (fully-elongated embryo Ce, in situ reporter) PMID:26357594; 2 more
- pnc-1: (Nematoda Life Stage, in situ reporter) PMID:24753121
- pqm-1: (L4 larva Ce, in situ reporter) PMID:31532389
- prmt-1: (Nematoda Life Stage, in situ reporter) PMID:24140420
- pry-1 (Axin-like protein pry-1): (all stages Ce, in situ reporter) PMID:33319173
- ptrn-1: (embryo Ce, expression assay) PMID:30080857
- pycr-4: (Nematoda Life Stage, in situ reporter) PMID:11997343
- ran-2: (Nematoda Life Stage, in situ reporter) PMID:11997343
- rbm-5: (Nematoda Life Stage, in situ reporter) PMID:30295127
- rcq-5: (Nematoda Life Stage, immunohistochemistry) PMID:14642561
- rfp-1: (Nematoda Life Stage, immunohistochemistry) PMID:14732404
- ric-4: (Nematoda Life Stage, in situ reporter) PMID:26291158
- sas-4: (L1 larva Ce, immunohistochemistry) PMID:25360893; (L2 larva Ce, immunohistochemistry) PMID:25360893
- scl-2: (Nematoda Life Stage, in situ reporter) PMID:22348077
- scyl-1: (Nematoda Life Stage, in situ reporter) PMID:32314960
- sea-2: (Nematoda Life Stage, in situ reporter) PMID:21471153
- sem-2: (Nematoda Life Stage, in situ reporter) PMID:21307099
- sid-3: (Nematoda Life Stage, in situ reporter) PMID:28874467
- sir-2.1: (Nematoda Life Stage, in situ reporter) PMID:19896965
- skr-5: (Nematoda Life Stage, in situ reporter) PMID:25448701
- sma-6: (Nematoda Life Stage, in situ reporter) PMID:9847239
- smf-1: (Nematoda Life Stage, in situ reporter) PMID:19785996
- smf-3: (Nematoda Life Stage, in situ reporter) PMID:19785996
- smg-2: (Nematoda Life Stage, in situ reporter) PMID:28276441
- smg-4: (Nematoda Life Stage, in situ reporter) PMID:11997343
- smp-2: (Nematoda Life Stage, in situ reporter) PMID:11959817
- snb-1: (Nematoda Life Stage, in situ reporter) PMID:26291158
- snf-5: (Nematoda Life Stage, in situ reporter) PMID:23580723
- sod-1 (Superoxide dismutase): (Nematoda Life Stage, in situ reporter) PMID:28322326
- spd-2: (L1 larva Ce, in situ reporter) PMID:25360893; (L2 larva Ce, in situ reporter) PMID:25360893
- sptf-1: (Nematoda Life Stage, in situ reporter) PMID:25769980
- sup-17 (Disintegrin and metalloproteinase domain-containing protein 10 homolog): (all stages Ce, expression assay) PMID:28068334
- syd-2: (Nematoda Life Stage, in situ reporter) PMID:26291158
- T15B7.15: (Nematoda Life Stage, in situ reporter) PMID:20430011
- tbb-1: (Nematoda Life Stage, in situ reporter) PMID:26291158
- tbx-9: (Nematoda Life Stage, in situ reporter) PMID:15066124
- tcer-1: (Nematoda Life Stage, in situ reporter) PMID:19749979
- tra-1: (Nematoda Life Stage, immunohistochemistry) PMID:15294864
- ttc-1: (Nematoda Life Stage, in situ reporter) PMID:23727266
- ubc-13: (Nematoda Life Stage, in situ reporter) PMID:29927348
- ubc-23: (Nematoda Life Stage, in situ reporter) PMID:11997343
- ubh-1: (Nematoda Life Stage, in situ reporter) PMID:32371398
- ubh-2: (Nematoda Life Stage, in situ reporter) PMID:32371398
- ubh-3: (Nematoda Life Stage, in situ reporter) PMID:32371398
- unc-108: (Nematoda Life Stage, in situ reporter) PMID:26291158
- unc-44: (L1 larva Ce, expression assay) PMID:28087624
- unc-54: (Nematoda Life Stage, immunohistochemistry) PMID:11997343
- unc-64: (Nematoda Life Stage, in situ reporter) PMID:26291158; (Nematoda Life Stage, in situ reporter) PMID:9614171
- vha-11: (Nematoda Life Stage, in situ reporter) PMID:9712884; (Nematoda Life Stage, immunohistochemistry) PMID:10846178
- vha-3: (Nematoda Life Stage, in situ reporter) PMID:9712884
- viro-2: (Nematoda Life Stage, in situ reporter) PMID:28874467
- vps-51: (Nematoda Life Stage, in situ reporter) PMID:21613545
- vrp-1: (larva Ce, in situ reporter) PMID:26553710; (adult Ce, in situ reporter) PMID:26553710
- vwa-8: (Nematoda Life Stage, expression assay) PMID:32656508
- W06A11.4: (Nematoda Life Stage, in situ reporter) PMID:20430011
- W09B7.1: (Nematoda Life Stage, in situ reporter) PMID:20430011
- W09B7.2: (Nematoda Life Stage, in situ reporter) PMID:20430011
- wht-2 (ABC transporter domain-containing protein): (embryo Ce, in situ reporter) PMID:31848222; (larva Ce, in situ reporter) PMID:31848222; 1 more
- wrn-1: (Nematoda Life Stage, immunohistochemistry) PMID:15115755
- wts-1: (comma embryo Ce, in situ reporter) PMID:19737560; (fully-elongated embryo Ce, in situ reporter) PMID:19737560; 5 more
- Y43F4A.3: (Nematoda Life Stage, in situ reporter) PMID:20430011
- zip-8: (Nematoda Life Stage, in situ reporter) PMID:20430011
- zipt-2.3: (Nematoda Life Stage, in situ reporter) PMID:28977437
- ztf-7: (L4 larva Ce, in situ reporter) PMID:22901814

Further genes annotated to more specific terms (16):
nhr-178 rpl-5 mir-786 aqp-8 cln-3.1 clec-42 mir-240 clec-4 gly-14 elt-2 vav-1 srh-2 nhr-79 K04F10.2 F53H8.3 clec-43
